Organism: Mus musculus
Source: Mouse Genome Informatics, Mammalian Phenotype annotations of single-gene genotypes

Genes whose perturbation gives this phenotype (18):
- Ppfia3 (protein tyrosine phosphatase, receptor type, f polypeptide (PTPRF), interacting protein (liprin), alpha 3): Ppfia3<em1Pska>/Ppfia3<em1Pska> PMID:29439199
- Pcdha9 (protocadherin alpha 9): Pcdha9<em1Zhxu>/Pcdha9<em1Zhxu> PMID:38467605; Pcdha9<em2Zhxu>/Pcdha9<em2Zhxu> PMID:38467605
- Trap1 (TNF receptor-associated protein 1): Trap1<em1Iimcb>/Trap1<em1Iimcb> PMID:39333440; Trap1<em1Iimcb>/Trap1<+> PMID:39333440
- Rapsn (receptor-associated protein of the synapse): Rapsn<em1Gan>/Rapsn<em1Gan> PMID:31549961; Rapsn<em1Gan>/Rapsn<tm1Jrs> PMID:31549961
- Vps54 (VPS54 GARP complex subunit): Vps54<wr>/Vps54<wr> PMID:20643756
- Snph (syntaphilin): Snph<tm1Zhs>/Snph<tm1Zhs> PMID:18191227
- Pla2g6 (phospholipase A2, group VI): Pla2g6<tm1Tsu>/Pla2g6<tm1Tsu> PMID:21813701; Pla2g6<tm1.1Hlw>/Pla2g6<tm1.1Hlw> PMID:30088174
- Ldlr (low density lipoprotein receptor): Ldlr<tm1Her>/Ldlr<tm1Her> PMID:15207278
- Vapb (vesicle-associated membrane protein, associated protein B and C): Vapb<tm1.1Tsud>/Vapb<tm1.1Tsud> PMID:26362257; Vapb<tm1.1Tsud>/Vapb<+> PMID:26362257
- Chp1 (calcineurin-like EF hand protein 1): Chp1<vac>/Chp1<vac> PMID:23904602
- Stmn2 (stathmin-like 2): Stmn2<em1Jmi>/Stmn2<em1Jmi> PMID:35767949
- Rnf13 (ring finger protein 13): Rnf13<tm1.1Xgao>/Rnf13<tm1.1Xgao> PMID:22890573
- Tmem184b (transmembrane protein 184b): Tmem184b<Gt(IST10294F4)Tigm>/Tmem184b<Gt(IST10294F4)Tigm> PMID:27122027
- Slc9a1 (solute carrier family 9 (sodium/hydrogen exchanger), member 1): Slc9a1<swe>/Slc9a1<swe> PMID:23904602
- C1qa (complement component 1, q subcomponent, alpha polypeptide): C1qa<tm1Mjw>/C1qa<tm1Mjw> PMID:20375278
- Klk8 (kallikrein related-peptidase 8): Klk8<tm1Shio>/Klk8<tm1Shio> PMID:11273653
- Mapt (microtubule-associated protein tau): Mapt<tm3.1(FUS)Neas>/Mapt<+> PMID:26842965
- nd (nodding): nd/nd PMID:2280222

Phenotype: abnormal synaptic bouton morphology
any structural anomaly of the knoblike enlargements along the course of axons, or more commonly at the distal terminations of axons which are specialized for the release of neurotransmitters
Identifier: MP:0008571
Parent terms: is a abnormal axon morphology; is a abnormal presynapse morphology
